# INSIG2

Organism: Homo sapiens
Source: miEAA, NPInter mature

microRNAs (58):
- hsa-miR-106a-3p
- hsa-miR-10a-3p
- hsa-miR-10b-3p
- hsa-miR-1248
- hsa-miR-127-3p
- hsa-miR-129-5p
- hsa-miR-141-3p
- hsa-miR-200a-5p
- hsa-miR-21-3p
- hsa-miR-219a-5p
- hsa-miR-2276-3p
- hsa-miR-25-3p
- hsa-miR-26a-1-3p
- hsa-miR-26a-2-3p
- hsa-miR-26b-3p
- hsa-miR-302b-3p
- hsa-miR-302d-3p
- hsa-miR-329-3p
- hsa-miR-335-3p
- hsa-miR-33a-3p
- hsa-miR-362-5p
- hsa-miR-363-5p
- hsa-miR-367-3p
- hsa-miR-369-3p
- hsa-miR-374a-3p
- hsa-miR-374b-3p
- hsa-miR-376a-3p
- hsa-miR-376b-3p
- hsa-miR-382-5p
- hsa-miR-409-3p
- hsa-miR-410-3p
- hsa-miR-4263
- hsa-miR-4325
- hsa-miR-4326
- hsa-miR-452-3p
- hsa-miR-493-5p
- hsa-miR-500a-3p
- hsa-miR-501-3p
- hsa-miR-504-5p
- hsa-miR-507
- hsa-miR-520f-3p
- hsa-miR-532-3p
- hsa-miR-548f-3p
- hsa-miR-548g-3p
- hsa-miR-548o-3p
- hsa-miR-557
- hsa-miR-576-3p
- hsa-miR-605-5p
- hsa-miR-618
- hsa-miR-626
- hsa-miR-630
- hsa-miR-657
- hsa-miR-7-2-3p
- hsa-miR-758-3p
- hsa-miR-889-3p
- hsa-miR-92a-1-5p
- hsa-miR-92b-3p
- hsa-miR-944
